Organism: Homo sapiens
Source: Human Reference Atlas ASCT+B tables
Organ: allen brain
References: Siletti, Kimberly et al. 2022. "Transcriptomic diversity of cell types across the adult human brain." bioRxiv. https://doi.org/10.1101/2022.10.12.511898; https://doi.org/10.1101/2022.10.12.511898

Gene markers (3):
- GLP1R (glucagon like peptide 1 receptor)
- ST18 (ST18 C2H2C-type zinc finger transcription factor)
- TAC3 (tachykinin precursor 3)

Cell type: Splat_409, allen brain
Located in: gray matter of forebrain
